Enzyme-linked Receptor Protein Signaling Pathway (GO:0007167)
Homo sapiens, Enrichr library GO Biological Process 2026

Set type: genes annotated to a Gene Ontology biological process
Resource: http://www.geneontology.org/

Genes (139):
ABI1 ACVR1B ACVR2A ACVR2B AHI1 AKAP11 AKAP3 AKAP4 ALK ALKAL1 ALKAL2 ANGPTL1 AXL BCAR1 BDKRB2 BDNF BLK BLNK BMP15 BMP3 BMPR2 CASS4 CD3E CD4 CD7
CD8A CD8B CLNK CNKSR1 CNKSR2 CNKSR3 CRK CRKL CSF1 CSF1R DDR1 DDR2 DOK1 DOK4 DOK5 ECSIT EFS EPHA1 EPHA2 ERBB2 ERBB3 ERBB4 FGR FLT1 FLT3
FLT4 FRK FRS2 FYN GDF10 GDF15 GDF9 GFRA2 GKAP1 GP6 GRAPL GUCA1B GUCY2C GUCY2D GUCY2F HCK IL31RA IL6ST INHA INHBA INHBB INHBC INHBE INSRR IPCEF1
JAK1 JAK2 JAK3 KDR LCK LCP2 LIF LIFR LRP1 LTK LYN MERTK MET MPZL1 MST1R MTSS1 MUSK NEDD9 NGF NHERF4 NPPA NPPB NPPC NPR1 NPR2
NRG1 NRTN NTF3 NTF4 NTRK1 NTRK2 NTRK3 PDGFRA PDGFRB PIK3CB PILRB POLR1G PTK6 PTN PTPRD PTPRF PTPRG PTPRT PTPRU RAPGEF1 RET ROR1 ROR2 ROS1 RYK
SAMD10 SAMD12 SH2D6 SHC2 SHC3 SHC4 SRMS STAP1 STAT3 TEK TIE1 TRIO TYRO3 YES1
